Relations of Homo sapiens CARHSP1 in curated interaction databases, through Pathway Commons

CARHSP1 interacts with AKAP8L (IntAct/BioGRID) [PMID 32296183]; AKT1 (BioGRID) [PMID 15910284]; CDC42 (BioGRID) [PMID 31478661]; CTBP2 (BioGRID) [PMID 30585266]; CUL3 (BioGRID) [PMID 35563538]; CYSRT1 (IntAct/BioGRID) [PMID 32296183]; DAZAP1 (BioGRID) [PMID 26344197]; DOCK8 (IntAct/BioGRID) [PMID 25416956]; FBF1 (IntAct/BioGRID) [PMID 26638075]; FKBP2 (BioGRID) [PMID 26344197]; FKBP7 (BioGRID) [PMID 26344197]; G3BP1 (BioGRID) [PMID 26777405]; GORASP2 (IntAct/BioGRID) [PMID 32296183]; HNRNPH1 (BioGRID) [PMID 26760575]; HSPA1A (BioGRID) [PMID 22939629]; HSPA1B (BioGRID) [PMID 22939629]; HSPA7 (BioGRID) [PMID 22939629]; HSPB1 (BioGRID) [PMID 26344197]; IMPA2 (BioGRID) [PMID 26344197]; INS (BioGRID) [PMID 32457219]; ITFG2 (BioGRID) [PMID 33961781]; KPTN (BioGRID) [PMID 33961781]; KRTAP10-3 (BioGRID) [PMID 25416956]; KRTAP10-7 (IntAct/BioGRID) [PMID 25416956]; KRTAP10-8 (IntAct/BioGRID) [PMID 25416956, 32296183].
CARHSP1 interacts with KRTAP6-3 (BioGRID) [PMID 32296183]; MAPT (IntAct) [PMID 35063084]; MCM2 (BioGRID) [PMID 25963833]; MDP1 (BioGRID) [PMID 35831314]; MID2 (IntAct/BioGRID) [PMID 32296183]; MYC (BioGRID) [PMID 35013218]; NBPF19 (BioGRID) [PMID 32296183]; NECAP1 (BioGRID) [PMID 26344197]; NOTCH2NLA (IntAct/BioGRID) [PMID 25416956, 32296183]; NOTCH2NLC (IntAct) [PMID 32296183]; PCBP1 (BioGRID) [PMID 26344197]; PIAS3 (IntAct/BioGRID) [PMID 21900206]; PIN1 (IntAct/BioGRID) [PMID 21900206]; PLEKHA4 (BioGRID) [PMID 31091453]; PNMA1 (IntAct/BioGRID) [PMID 25416956]; PPP2R1A (IntAct/BioGRID) [PMID 32296183]; PRKN (BioGRID) [PMID 35987950]; PRNP (IntAct/BioGRID) [PMID 29791485]; RPN2 (BioGRID) [PMID 36168628]; RPS6KA1 (BioGRID) [PMID 15910284]; SAR1B (BioGRID) [PMID 35271311]; SGK1 (BioGRID) [PMID 15910284]; SMN1 (IntAct/BioGRID) [PMID 21900206]; SMN2 (IntAct/BioGRID) [PMID 21900206]; SRPK2 (BioGRID) [PMID 26167880].
CARHSP1 interacts with STC2 (IntAct/BioGRID/HPRD) [PMID 16169070]; STYX (HPRD) [PMID 11842224]; THEM5 (IntAct) [PMID 25416956]; TK1 (IntAct/BioGRID) [PMID 21900206]; TRAF1 (IntAct/BioGRID) [PMID 25416956]; TRIM67 (BioGRID) [PMID 36215168]; TSC22D1 (IntAct/BioGRID) [PMID 21900206]; UBE3A (BioGRID) [PMID 29511261]; ZRANB1 (BioGRID) [PMID 35944360].